OLIG3 (oligodendrocyte transcription factor 3)
Homo sapiens, ChEA3 tissue library, brain

Content: genes co-expressed with the factor in samples of this tissue

Co-expressed genes (300):
MSX2, RPS26, CASZ1, RPL24, AC006386.1, AC012005.1, RPS4XP22, RP11-36C20.1, RP11-621K7.1, RPL14, RARRES2, ID3, DIO3, HINT1, CTB-63M22.1, RPS12P5, PSMA7, RP11-314A20.1, RPS21, FAM110A, RPL6, ID1, ATP5MG, RPL22, RPL12P38,
RPS23, RPS17, RPS8, SLC25A6, RP11-290O12.1, RP11-452G18.2, CTD-2248H3.1, RPL36, RPL38, RPL11, ZNF90, RPS7, IFITM2, RPS20, AC010970.2, GATC, OR6C73P, RP3-476K8.4, RPS6, RP11-480G7.3, RP1-138A5.2, RP5-905H7.4, TRGV11, NACA, AC006328.9,
RP11-121C1.1, HNRNPDP2, RP4-666O22.3, AC023274.6, FCF1P9, RP11-344N17.13, PRYP4, IGFL1P2, RP11-73B2.3, RP11-266I3.7, IGHVIII-25-1, TRBV6-3, RP11-23B5.2, ELOCP15, ELOCP8, AC004062.2, RP11-358N4.5, LOC102724594, DUX4L1, DUX4L2, DUX4L3, DUX4L5, DUX4L6, CT476828.1, CT476828.10,
CT476828.12, CT476828.13, CT476828.14, CT476828.16, CT476828.17, CT476828.18, CT476828.19, CT476828.2, CT476828.23, CT476828.24, CT476828.25, CT476828.3, CT476828.4, CT476828.6, CT476828.9, CTD-2206N4.1, CTD-2127O16.2, RP11-138A23.1, TSPY25P, H3-3A, DNM1P24, RP1-139G21.4, CTD-2331H12.9, OR4P4, AP000351.4,
RP11-630H24.3, TRIM60P10Y, RP11-221H10.1, AC087651.1, RPL22P5, IGLV3-29, RP1-197O17.3, LL22NC03-48A11.14, TRAJ50, RP11-665E10.3, AC007967.4, IGHV3-33-2, TRAJ60, GS1-388B5.8, OR8L1P, CHEK2P5, RP11-413N13.1, PGBD4P6, TRBV22OR9-2, SSX19P, USP9YP17, AC010141.6, RP5-1014O16.9, RP13-77O11.8, SSX15P,
RP11-366N18.5, RP11-31A23.1, RP11-196I18.2, RFPL4AP7, RAB9AP1, RAB9AP3, SPRR2C, HSFY6P, RCC2P2, MTND2P3, PLCE1P1, RPL7AP13, ELOCP12, ELOCP6, MTND1P1, GU182353.5, GU182355.5, RP11-1437A8.2, IGHJ1P, IGLV3-30, AC005042.1, AC006499.9, AC008622.1, AC010518.2, AC011380.1,
AC012363.1, AC016734.1, AC022210.1, AC026449.1, AC055866.1, AC063956.1, AC063956.2, AC069499.1, AC073130.2, AC098784.1, AC104581.1, AC105009.1, AL135842.1, AL138751.1, AL158839.1, AL162426.1, AL356135.1, AP001888.1, CH17-184J24.5, CR759815.1, CR847794.1, CT476828.15, CT476828.7, CT476828.8, GU182339.12,
GU182339.6, GU182343.5, GU182347.12, GU182352.6, GU182354.3, GU182354.5, GU182358.3, IGHD1-1, IGHD1-14, IGHD1-20, IGHD1-26, IGHD1-7, IGHD1OR15-1A, IGHD1OR15-1B, IGHD2-15, IGHD2-2, IGHD2-21, IGHD2-8, IGHD3-16, IGHD3-22, IGHD3-3, IGHD3-9, IGHD4-11, IGHD4-17, IGHD4-23,
IGHD4-4, IGHD4OR15-4A, IGHD4OR15-4B, IGHD5-12, IGHD5-18, IGHD5-24, IGHD5-5, IGHD5OR15-5A, IGHD5OR15-5B, IGHD6-13, IGHD6-19, IGHD6-25, IGHD6-6, IGHD7-27, IGHVIII-22-2, MICG, NMTRS-TGA3-1, RP1-66C13.2, RP11-145M9.2, RP11-157B13.10, RP11-324E6.8, RP11-467N20.8, RP4-655C5.7, RP6-166C19.18, RP6-166C19.23,
TEX28P1, TEX28P2, TRBD1, TRDD1, TRDD2, TRDD3, USP9YP24, VN1R105P, WI2-1043J20.1, XXBAC-BCX105G6.11, ZNF736P12Y, IGHD2OR15-2A, IGHD2OR15-2B, GU182360.3, RP11-395E19.5, RP11-586K12.7, KRT18P53, AL049872.1, AC018902.1, RP11-564H18.1, RP5-1021I20.7, TSPY16P, AC007322.5, REXO1L9P, CH17-184J24.3,
CH17-184J24.4, CH17-220P3.1, CH17-220P3.2, CH17-220P3.3, RP11-453N3.7, RP11-468N14.3, RP11-651H2.1, CTD-3216D2.4, RP11-552E4.4, TSPY18P, TSPY19P, TRBJ2-1, IGKV2-36, RP11-483E23.5, RP11-434J24.3, ELOCP35, TSPY21P, RP13-324D24.1, IGHVII-67-1, IGLJ4, AC007967.2, RP11-163I18.2, RP11-380N8.6, RP6-166C19.17, RP6-166C19.20,
RP11-485B17.3, CST2P1, AC009121.1, RP13-77O11.12, RP11-147B8.3, IGHVIII-26-1, IGHV3-65, ZYXP1, LL22NC03-102D1.16, AC078974.2, RP11-736K12.1, RP11-790L1.3, IGHVIII-67-3, RP11-56L13.6, HSFY7P, HSFY8P, IGHV1-14, MTND5P34, MTND3P20, IGKV2-4, LCE3B, RP11-373F14.1, AC010518.3, RP11-443C10.3, IGHVII-65-1
